Pathway: folate metabolic pathway
Species: Homo sapiens
Database: Rat Genome Database Pathway Ontology annotations
Description: Folate metabolism represents the various aspects of the folate cycle and the folate-mediated transfer reactions essential for several biosynthetic pathways. The folate cycle and the folate-mediated one-carbon pathways are part of folate metabolism. Folate compounds are water-soluble forms of vitamin B9.
Identifier: PW:0000140
Parent terms: is a metabolic pathway of cofactors, vitamins, nutrients; part of S-adenosylmethionine homeostasis pathway
Child terms with annotated genes: folate mediated one-carbon metabolic pathway (22); altered folate metabolic pathway (8); folate cycle metabolic pathway (25)
Evidence codes: EXP inferred from experiment; IDA direct assay; IEA electronic annotation; ISS sequence or structural similarity; TAS traceable author statement

Genes annotated directly (15):
- FPGS (folylpolyglutamate synthase): EXP from SMPDB; IEA from KEGG
- DMGDH (dimethylglycine dehydrogenase): ISS PMID:15358367
- GGH (gamma-glutamyl hydrolase): EXP from SMPDB; IEA from KEGG
- MTHFD2 (methylenetetrahydrofolate dehydrogenase (NADP+ dependent) 2, methenyltetrahydrofolate cyclohydrolase): EXP from SMPDB; TAS PMID:9454603
- MTRR (5-methyltetrahydrofolate-homocysteine methyltransferase reductase): TAS PMID:15979034
- MTR (5-methyltetrahydrofolate-homocysteine methyltransferase): ISS PMID:15845641
- SHMT2 (serine hydroxymethyltransferase 2): TAS PMID:15671219
- FOLR2 (folate receptor beta): TAS PMID:8445646
- SLC19A1 (solute carrier family 19 member 1): ISS PMID:11600421
- DHFR (dihydrofolate reductase): EXP from SMPDB; IEA from KEGG; ISS PMID:11502523
- SHMT1 (serine hydroxymethyltransferase 1): TAS PMID:15671219
- GART (phosphoribosylglycinamide formyltransferase, phosphoribosylglycinamide synthetase, phosphoribosylaminoimidazole synthetase): IDA PMID:12450384
- MTHFR (methylenetetrahydrofolate reductase): EXP from SMPDB; TAS PMID:11933257
- FOLH1 (folate hydrolase 1): IDA PMID:9816319
- TYMS (thymidylate synthetase): ISS PMID:9894005

Genes annotated directly: EXP from SMPDB (7):
- SLC46A1 (solute carrier family 46 member 1)
- MTHFD1L (methylenetetrahydrofolate dehydrogenase (NADP+ dependent) 1 like)
- ALDH1L1 (aldehyde dehydrogenase 1 family member L1)
- MTFMT (mitochondrial methionyl-tRNA formyltransferase)
- MTHFS (methenyltetrahydrofolate synthetase)
- MTHFD1 (methylenetetrahydrofolate dehydrogenase, cyclohydrolase and formyltetrahydrofolate synthetase 1)
- FTCD (formimidoyltransferase cyclodeaminase)

Genes annotated directly: IEA from KEGG (10):
ALPG ALPI ALPL ALPP GCH1 MOCS1 MOCS2 PTS QDPR SPR

Further genes annotated to more specific terms (11):
ALDH1L2, AMT, ATIC, DLD, FOLR1, GCSH, GLDC, GNMT, MTHFD2L, SARDH, SLC25A32
